Organism: Macaca mulatta
Source: Gene Ontology annotations
Aspect: biological process
Evidence codes: IEA electronic annotation

Genes annotated directly: involved in, IEA (4):
IGF2 TCF23 PTBP1 ID2

Further genes annotated to more specific terms (26):
BHLHE41, BMP2, CCN3, DKK1, DLL1, DNMT1, EREG, FOXO4, FRS2, FZD7, HDAC5, HEY1, HEY2, MECP2, NFATC1, NFATC2, NFATC3, NKX2-5, NOTCH1, PDCD4, PDGFB, RBPMS2, RPL3L, SHH, SOX6,
TMEM119

GO term: negative regulation of muscle cell differentiation
Any process that stops, prevents, or reduces the frequency, rate or extent of muscle cell differentiation.
Identifier: GO:0051148
Synonyms: down regulation of muscle cell differentiation; down-regulation of muscle cell differentiation; downregulation of muscle cell differentiation
Parent terms: is a negative regulation of cell differentiation; is a regulation of muscle cell differentiation
Regulates: negatively regulates muscle cell differentiation
Child terms with annotated genes: negative regulation of smooth muscle cell differentiation (13); negative regulation of striated muscle cell differentiation (13)
